# fatty acid beta-oxidation using acyl-CoA oxidase

Organism: Canis lupus familiaris
Source: Gene Ontology annotations
Aspect: biological process
Evidence codes: IBA biological aspect of ancestor; IEA electronic annotation

A fatty acid beta-oxidation pathway in which the initial step, which converts an acyl-CoA to a trans-2-enoyl-CoA, is catalyzed by acyl-CoA oxidase; the electrons removed by oxidation pass directly to oxygen and produce hydrogen peroxide, which is cleaved by peroxisomal catalases. Fatty acid beta-oxidation begins with the addition of coenzyme A to a fatty acid, and ends when only two or three carbons remain (as acetyl-CoA or propionyl-CoA respectively).

Genes annotated directly (5):
- ACOX3 (acyl-CoA oxidase 3, pristanoyl): involved in, IEA; IBA
- ACOXL (acyl-CoA oxidase like): involved in, IEA
- HSD17B4 (hydroxysteroid 17-beta dehydrogenase 4): involved in, IEA
- ACOX1 (acyl-CoA oxidase 1): involved in, IEA
- ACOX2 (acyl-CoA oxidase 2): involved in, IBA; IEA

Identifier: GO:0033540
Parent terms: is a fatty acid beta-oxidation
